Gene list: migraine
Species: Homo sapiens
Database: Harmonizome dataset GeneRIF Biological Term Annotations
Description: A class of disabling primary headache disorders, characterized by recurrent unilateral pulsatile headaches. The two major subtypes are common migraine (without aura) and classic migraine (with aura or neurological symptoms). (International Classification of Headache Disorders, 2nd ed. Cephalalgia 2004: suppl 1) (Experimental Factor Ontology, EFO_0003821)
Set type: biological term
Association: gene-biological term associations from literature-supported statements describing functions of genes
Measurement: association by literature curation

Genes (133):
ENO2, ADRB2, HTR1B, NOTCH3, ERCC2, SLC1A2, TNFRSF1B, CACNA1C, FMR1, VDR, DRD4, CYP19A1, GABBR2, EDN1, EDNRA, APEX1, TLR4, NFKB1, ITGAL, SCN1A, ACE, PANX1, MTHFR, LRP1, MAOA,
NEWENTRY, IL1A, AR, AHSG, PANX3, TSPAN2, SLC6A3, CX3CR1, AGT, CD40LG, CSNK1D, NOS3, GABRG2, GRIA4, GRIA3, TNF, ADM, TRPV3, IL6, CTLA4, ICAM1, AGTR1, GRIA1, INSR, PANX2,
S100B, PRDM16, ANK3, IL10, CALCA, DRD2, TRPV1, GRIA2, PRL, XRCC3, KCNN3, CNR1, PRRT2, LPA, MTR, NOS1, DRD3, CCR2, MGR1, BACE1, RHAG, TPH1, ANKK1, OGG1, F5,
SLC6A4, CACNA1A, LDLR, PON1, GABRE, IL1RN, HFE, LEP, PRNP, GABRQ, IL1B, ROCK2, PTGS2, GNAS, POMC, DBH, STX1A, HCRTR1, F2, MMP9, TRPM8, AQP1, ITGB2, KCNK18, VIP,
ITGB3, EFHC1, NOS2, MEP1A, NOTCH4, ESR1, VEGFA, F8, RAMP1, HTR1D, TPH2, HTR1A, HTR2C, MMP3, ADRA2B, HTR2A, MTRR, LTA, ATP1A2, EDNRB, ATP1A3, HNMT, PGR, APOE, ADIPOQ,
MTDH, BDNF, ADCYAP1, ALDH2, HRH3, HLA-DRB1, HCRTR2, GABRA3
